Pan–blood vessel cell, Skin
Mus musculus, CellMarker 2.0

Papers: Two distinct interstitial macrophage populations coexist across tissues in specific subtissular niches. Science (New York, N.Y.) 2019 (PMID 30872492)
Tissue: Skin
Condition: normal

Marker genes (1):
- Pecam1 (platelet/endothelial cell adhesion molecule 1): experiment (PMID 30872492)
